GO term: myotome development
Species: Mus musculus
Database: Gene Ontology annotations
Description: The progression of the myotome over time, from its formation to the mature structure. The myotome is the portion of the somite that will give rise to muscle.
Identifier: GO:0061055
Parent terms: is a animal gross anatomical part developmental process; part of somite development
Aspect: biological process
Evidence codes: IMP mutant phenotype

Genes annotated directly (3):
- Six1 (sine oculis-related homeobox 1): involved in, IMP PMID:15788460; IMP PMID:19962975
- Six4 (sine oculis-related homeobox 4): involved in, IMP PMID:15788460; IMP PMID:19962975
- Wdr19 (WD repeat domain 19): acts upstream of or within, IMP PMID:22228095
